Organism: Gallus gallus
Source: miEAA, miRBase Chromosomes precursor

microRNAs (1):
gga-mir-3534

microRNA set: KQ759641.1
